4-PHENYLENEDIAMINE
Homo sapiens, DGIdb

Targets (7):
- ANXA1 (annexin A1): NCI
- EHMT2 (euchromatic histone lysine methyltransferase 2): DTC
- IL18 (interleukin 18): NCI
- MAPT (microtubule associated protein tau): DTC
- MIF (macrophage migration inhibitory factor): NCI
- NFE2L2 (NFE2 like bZIP transcription factor 2): DTC
- PZP (PZP alpha-2-macroglobulin like): NCI
